Disease: Congenital bilateral absence of vas deferens
Species: Homo sapiens
Database: Orphanet rare diseases and associated genes
Description: A rare non-syndromic urogenital tract malformation characterized by improper development of the vas deferens leading to male infertility.
Identifier: ORPHA:48
Parent terms: is a Non-syndromic urogenital tract malformation of male; is a Genetic urogenital tract malformation; is a Male infertility due to obstructive azoospermia of genetic origin; is a Male infertility due to obstructive azoospermia

Associated genes (2):
- ADGRG2 (adhesion G protein-coupled receptor G2): disease-causing germline mutation(s), PMID:27476656
- CFTR (CF transmembrane conductance regulator): disease-causing germline mutation(s), PMID:7539342 PMID:10651488
